phospholipase inhibitor activity
Xenopus tropicalis, Gene Ontology annotations

Binds to and stops, prevents or reduces the activity of a phospholipase, an enzyme that catalyzes of the hydrolysis of a phospholipid.

Identifier: GO:0004859
Parent terms: is a lipase inhibitor activity
Aspect: molecular function
Evidence codes: IBA biological aspect of ancestor; IEA electronic annotation

Genes annotated directly (1):
- angptl3 (angiopoietin like 3): enables, IBA

Genes annotated directly: enables, IEA (4):
- anxa1 (annexin A1 gene 1)
- anxa1.2 (annexin A1 gene 2)
- anxa2 (annexin A2)
- anxa3 (annexin A3)
